Combined Pituitary Hormone Deficiency 5
Homo sapiens, Rat Genome Database disease ontology annotations

Identifier: DOID:9002446
Synonyms: CPHD5; growth hormone deficiency with pituitary anomalies; hypopituitarism and septooptic dysplasia
Parent terms: is a septooptic dysplasia; is a combined pituitary hormone deficiency
Evidence codes: EXP inferred from experiment; IAGP association of genotype and phenotype

Genes annotated directly (1):
- HESX1 (HESX homeobox 1): EXP from CTD; IAGP from ClinVar; IAGP from ClinVar PMID:11136712; 9 more
